# autoimmune disease of the nervous system

Organism: Homo sapiens
Source: Harmonizome dataset GWASdb SNP-Disease Associations
Set type: disease
Association: gene-disease associations by manual GWAS curation
Measurement: genetic association by data aggregation from genome-wide association and other genetic association studies

Genes (91):
- TCF19 (transcription factor 19)
- MSH5 (mutS homolog 5)
- C2 (complement C2)
- CFB (complement factor B)
- WHR1 (winged helix repair factor 1)
- TSBP1 (testis expressed basic protein 1)
- MUCL3 (mucin like 3)
- BTNL2 (butyrophilin like 2)
- VARS2 (valyl-tRNA synthetase 2, mitochondrial)
- C6orf15 (chromosome 6 open reading frame 15)
- HLA-DQA1 (major histocompatibility complex, class II, DQ alpha 1)
- GPANK1 (G-patch domain and ankyrin repeats 1)
- PRRC2A (proline rich coiled-coil 2A)
- ABCF1 (ATP binding cassette subfamily F member 1)
- HCG18 (HLA complex group 18)
- NOTCH4 (notch receptor 4)
- MUC22 (mucin 22)
- TRIM31 (tripartite motif containing 31)
- MUC21 (mucin 21, cell surface associated)
- RNF39 (ring finger protein 39)
- POU5F1 (POU class 5 homeobox 1)
- POLR1H (RNA polymerase I subunit H)
- PSORS1C1 (psoriasis susceptibility 1 candidate 1)
- HCG9 (HLA complex group 9)
- PSORS1C3 (psoriasis susceptibility 1 candidate 3)
- MICB (MHC class I polypeptide-related sequence B)
- GPSM3 (G protein signaling modulator 3)
- TNIP1 (TNFAIP3 interacting protein 1)
- LOC100506023
- IKZF3 (IKAROS family zinc finger 3)
- TRAF3 (TNF receptor associated factor 3)
- DTNBP1 (dystrobrevin binding protein 1)
- SGCZ (sarcoglycan zeta)
- GSDMB (gasdermin B)
- TNPO3 (transportin 3)
- RORA (RAR related orphan receptor A)
- SHISAL2A (shisa like 2A)
- ZPBP2 (zona pellucida binding protein 2)
- SEC22A (SEC22 homolog A, vesicle trafficking protein)
- NTF3 (neurotrophin 3)
- KALRN (kalirin RhoGEF kinase)
- LRRK2 (leucine rich repeat kinase 2)
- PLEKHG5 (pleckstrin homology and RhoGEF domain containing G5)
- MEGF11 (multiple EGF like domains 11)
- ZNF667 (zinc finger protein 667)
- RASSF2 (Ras association domain family member 2)
- PLCL1 (phospholipase C like 1 (inactive))
- CORO1C (coronin 1C)
- NUF2 (NUF2 component of NDC80 kinetochore complex)
- MTSS1 (MTSS I-BAR domain containing 1)
- NKAIN3 (sodium/potassium transporting ATPase interacting 3)
- MAMLD1 (mastermind like domain containing 1)
- IVD (isovaleryl-CoA dehydrogenase)
- ROR1 (ROR family WNT receptor 1)
- ANK1 (ankyrin 1)
- PTPN22 (protein tyrosine phosphatase non-receptor type 22)
- RRN3 (RNA polymerase I transcription factor RRN3)
- RSBN1 (round spermatid basic protein 1)
- BARX2 (BARX homeobox 2)
- ADCY5 (adenylate cyclase 5)
- STARD3 (StAR related lipid transfer domain containing 3)
- CSN1S2BP (casein alpha s2 like B, pseudogene)
- SLIT3 (slit guidance ligand 3)
- EDA (ectodysplasin A)
- SLC39A11 (solute carrier family 39 member 11)
- SH3GLB2 (SH3 domain containing GRB2 like, endophilin B2)
- CNTN5 (contactin 5)
- CAMKMT (calmodulin-lysine N-methyltransferase)
- IDO2 (indoleamine 2,3-dioxygenase 2)
- PSTPIP1 (proline-serine-threonine phosphatase interacting protein 1)
- NPAS3 (neuronal PAS domain protein 3)
- GNA14 (G protein subunit alpha 14)
- PHTF1 (putative homeodomain transcription factor 1)
- TOX (thymocyte selection associated high mobility group box)
- KIAA1549 (KIAA1549)
- STAT4 (signal transducer and activator of transcription 4)
- NFATC1 (nuclear factor of activated T cells 1)
- KCNAB1 (potassium voltage-gated channel subfamily A regulatory beta subunit 1)
- TBX5 (T-box transcription factor 5)
- NKX2-3 (NK2 homeobox 3)
- PDE4D (phosphodiesterase 4D)
- ANKRD55 (ankyrin repeat domain 55)
- RAPGEF4 (Rap guanine nucleotide exchange factor 4)
- SCAMP5 (secretory carrier membrane protein 5)
- CTNNA3 (catenin alpha 3)
- PATJ (PATJ crumbs cell polarity complex component)
- BCL2L15 (BCL2 like 15)
- VAC14 (VAC14 component of PIKFYVE complex)
- FGD5 (FYVE, RhoGEF and PH domain containing 5)
- CD226 (CD226 molecule)
- TCAP (titin-cap)

Link: http://jjwanglab.org/gwasdb/gwasdb2/gwasdb2/go_trait/DOID:438
